GO term: intermembrane lipid transporter complex
Species: Gallus gallus
Database: Gene Ontology annotations
Description: A protein complex that mediates the transport of lipids between membranes, in which a lipid molecule or molecules is transferred through an aqueous phase from the outer leaflet of a donor membrane to the outer leaflet of an acceptor membrane.
Identifier: GO:7770015
Parent terms: is a transporter complex
Aspect: cellular component
Evidence codes: IEA electronic annotation

Genes annotated directly: part of, IEA (5):
- OSBPL10 (oxysterol binding protein like 10)
- OSBPL9 (oxysterol binding protein like 9)
- OSBPL11 (oxysterol binding protein like 11)
- OSBPL5 (oxysterol binding protein like 5)
- OSBPL8 (oxysterol binding protein like 8)
